Pwp1 (PWP1 homolog, endonuclein)
Mus musculus, RegNetwork

Targets (45):
- Dimt1 (DIM1 rRNA methyltransferase and ribosome maturation factor)
- Nip7 (NIP7, nucleolar pre-rRNA processing protein)
- Rrs1 (ribosome biogenesis regulator 1)
- Gar1 (GAR1 ribonucleoprotein)
- Pno1 (partner of NOB1 homolog)
- Brix1 (BRX1, biogenesis of ribosomes)
- Utp4 (UTP4 small subunit processome component)
- Polr1c (polymerase (RNA) I polypeptide C)
- Ssbp3 (single-stranded DNA binding protein 3)
- Nle1 (notchless homolog 1)
- Gnl2 (guanine nucleotide binding protein nucleolar 2)
- Nop56 (NOP56 ribonucleoprotein)
- Gtpbp4 (GTP binding protein 4)
- Rpf2 (ribosome production factor 2 homolog)
- Wdr46 (WD repeat domain 46)
- Ewsr1 (Ewing sarcoma breakpoint region 1)
- Mak16 (MAK16 homolog)
- Wdr3 (WD repeat domain 3)
- Nol10 (nucleolar protein 10)
- Nop58 (NOP58 ribonucleoprotein)
- Utp18 (UTP18 small subunit processome component)
- Abce1 (ATP-binding cassette, sub-family E member 1)
- Nop2 (NOP2 nucleolar protein)
- Rcl1 (RNA terminal phosphate cyclase-like 1)
- Rpgrip1l (Rpgrip1-like)
- Nmd3 (NMD3 ribosome export adaptor)
- Pwp2 (PWP2 periodic tryptophan protein homolog (yeast))
- Dkc1 (dyskeratosis congenita 1, dyskerin)
- Ftsj3 (FtsJ RNA 2'-O-methyltransferase 3)
- Utp15 (UTP15 small subunit processome component)
- Dohh (deoxyhypusine hydroxylase/monooxygenase)
- Dcaf13 (DDB1 and CUL4 associated factor 13)
- Bms1 (BMS1, ribosome biogenesis factor)
- Bysl (bystin-like)
- Sdad1 (SDA1 domain containing 1)
- Nat10 (N-acetyltransferase 10)
- Imp4 (IMP4, U3 small nucleolar ribonucleoprotein)
- Tsr1 (TSR1 20S rRNA accumulation)
- Wdr36 (WD repeat domain 36)
- Emg1 (EMG1 N1-specific pseudouridine methyltransferase)
- Wdr12 (WD repeat domain 12)
- Ebna1bp2 (EBNA1 binding protein 2)
- Bop1 (block of proliferation 1)
- Rpf1 (ribosome production factor 1 homolog)
- Nifk (nucleolar protein interacting with the FHA domain of MKI67)
